Organism: Homo sapiens
Source: Enrichr library BioPlex 2017
Set type: proteins that physically interact with the named protein or belong to its complex
Resource: http://bioplex.hms.harvard.edu/

Genes (20):
- DNAJB1 (DnaJ heat shock protein family (Hsp40) member B1)
- KLHL10 (kelch like family member 10)
- TRIM16L (tripartite motif containing 16 like (pseudogene))
- FBXW11 (F-box and WD repeat domain containing 11)
- NPAS1 (neuronal PAS domain protein 1)
- TPTE2 (transmembrane phosphoinositide 3-phosphatase and tensin homolog 2)
- TFDP3 (transcription factor Dp family member 3)
- KCNC4 (potassium voltage-gated channel subfamily C member 4)
- BAG4 (BAG cochaperone 4)
- P4HA2 (prolyl 4-hydroxylase subunit alpha 2)
- HERC2 (HECT and RLD domain containing E3 ubiquitin protein ligase 2)
- TECPR2 (tectonin beta-propeller repeat containing 2)
- ARHGEF10 (Rho guanine nucleotide exchange factor 10)
- DNAJB4 (DnaJ heat shock protein family (Hsp40) member B4)
- ASB4 (ankyrin repeat and SOCS box containing 4)
- APOBEC3D (apolipoprotein B mRNA editing enzyme catalytic subunit 3D)
- MANSC1 (MANSC domain containing 1)
- P2RX6 (purinergic receptor P2X 6)
- TBC1D22A (TBC1 domain family member 22A)
- TKTL1 (transketolase like 1)

Set: DNAJB5
